# aortic valve disease 1

Organism: Danio rerio
Source: Alliance of Genome Resources disease annotations
Evidence codes: IEA electronic annotation

A bicuspid aortic valve disease that has material basis in heterozygous mutation in the NOTCH1 gene on chromosome 9q34.

Associated genes (4):
- notch1a (notch receptor 1a): implicated via orthology, IEA based on NOTCH1 (Hsa)
- notch1b (notch receptor 1b): implicated via orthology, IEA based on NOTCH1 (Hsa)
- enpp1 (ectonucleotide pyrophosphatase/phosphodiesterase 1): marker via orthology, IEA based on Enpp1 (Rno)
- il6 (interleukin 6 (interferon, beta 2)): marker via orthology, IEA based on IL6 (Hsa)

Identifier: DOID:0080333
Synonyms: AOVD1
Parent terms: is a autosomal dominant disease; is a bicuspid aortic valve disease; is a congenital heart disease; is a Calcification of Aortic Valve
